Organism: Homo sapiens
Source: Enrichr library Jensen DISEASES
Set type: genes associated with a disease
Resource: http://diseases.jensenlab.org/

Genes (33):
AKAP17A BDNF BTBD9 CDH9 COMT CYP2D6 DISC2 DLGAP1 DLGAP2 DLGAP3 DRD4 GPR63 GRIK3 GRIN2B HOXB8 HTR1B HTR1D HTR2A HTR2C HTR7 IQCK KLHL32 KNOP1 PIR RTN4
RYR3 SGCE SLC6A3 SLC6A4 SLITRK1 SLITRK3 SLITRK5 TUBGCP5

Gene list: obsessive-compulsive disorder
